medium-chain fatty acid metabolic process
Homo sapiens, Harmonizome dataset GO Biological Process Annotations 2023

The chemical reactions and pathways involving medium-chain fatty acids, any fatty acid with a chain length of between C6 and C12. (Gene Ontology, GO_0051791)

Link: http://amigo.geneontology.org/amigo/term/GO_0051791
Set type: biological process
Association: gene-biological process associations from curated gene annotations
Measurement: association by literature curation

Genes (15):
- ACOT7 (acyl-CoA thioesterase 7)
- OLAH (oleoyl-ACP hydrolase)
- CROT (carnitine O-octanoyltransferase)
- CYP4A11 (cytochrome P450 family 4 subfamily A member 11)
- OXSM (3-oxoacyl-ACP synthase, mitochondrial)
- CYP4A22 (cytochrome P450 family 4 subfamily A member 22)
- ABHD2 (abhydrolase domain containing 2, acylglycerol lipase)
- GLYATL2 (glycine-N-acyltransferase like 2)
- ABHD1 (abhydrolase domain containing 1)
- ABHD3 (abhydrolase domain containing 3, phospholipase)
- CRAT (carnitine O-acetyltransferase)
- ACAD9 (acyl-CoA dehydrogenase family member 9)
- CES1 (carboxylesterase 1)
- ACADM (acyl-CoA dehydrogenase medium chain)
- CYP4Z1 (cytochrome P450 family 4 subfamily Z member 1)
